Gene set: abdominal situs inversus
Species: Homo sapiens
Database: Harmonizome dataset HPO Gene-Disease Associations
Description: A left-right reversal (or mirror reflection) of the anatomical location of the viscera of the abdomen. (Human Phenotype Ontology, HP_0003363)
Link: http://compbio.charite.de/hpoweb/showterm?id=HP:0003363
Set type: phenotype
Association: gene-phenotype associations by mapping disease genes to disease phenotypes
Measurement: association by data aggregation

Genes (10):
- NODAL (nodal growth differentiation factor)
- CFC1 (cryptic, EGF-CFC family member 1)
- ACTG2 (actin gamma 2, smooth muscle)
- ZIC3 (Zic family zinc finger 3)
- NELFA (negative elongation factor complex member A)
- LETM1 (leucine zipper and EF-hand containing transmembrane protein 1)
- PRRX1 (paired related homeobox 1)
- CFAP53 (cilia and flagella associated protein 53)
- NSD2 (nuclear receptor binding SET domain protein 2)
- OTX2 (orthodenticle homeobox 2)
